Atrophy of the dentate nucleus
Homo sapiens, Human Phenotype Ontology gene annotations

Partial or complete wasting (loss) of dentate nucleus.

Identifier: HP:0007047
Parent terms: is a Abnormal dentate nucleus morphology

Genes with this phenotype in their diseases (2):
- ATN1 (atrophin 1): dentatorubral-pallidoluysian atrophy (OMIM:125370, very frequent)
- WDR81 (WD repeat domain 81): cerebellar ataxia, impaired intellectual development, and dysequilibrium syndrome 2 (OMIM:610185)
